Organism: Caenorhabditis elegans
Source: WormEnrichr library PPI Hubs BioGRID 2018
Set type: interaction partners of the named gene

Genes (9):
dli-1, scrm-1, glp-1, pbs-2, fbxl-5, pdr-1, cyk-3, Y57A10A.24, chtb-3

Gene set: pbs-7
